rubitecan
Homo sapiens, Harmonizome dataset CTD Gene-Chemical Interactions

Link: http://ctdbase.org/detail.go?type=chem&acc=C079905
Set type: chemical
Association: gene-chemical associations by manual literature curation
Measurement: association by literature curation

Genes (12):
BCL2, CASP8, CDK2, CASP3, CCNE1, CASP9, CDKN1A, BAX, TP53, CDKN1B, CCND1, AIFM1
